# abnormality of the sweat gland

Organism: Homo sapiens
Source: Harmonizome dataset HPO Gene-Disease Associations
Set type: phenotype
Association: gene-phenotype associations by mapping disease genes to disease phenotypes
Measurement: association by data aggregation

Genes (137):
DKC1 NHP2 EDAR STS FOS CHUK FOXP1 HEXB SOX10 SERPINB7 ERCC6 RTEL1 DDC COL6A1 FGFR3 WNK1 KIF1A OTX2 ROGDI TERC ERCC8 WRAP53 NGF IGHMBP2 GMPPA
SOX3 TERT MBTPS2 ITGB4 HLA-DRB1 EDA2R LAMC2 JAK2 ASCL1 LAMB3 PSMB8 EDARADD COG6 NLRP3 MPL TBX3 KRT16 HMBS WNT10A NOP10 SLURP1 NIPAL4 SDHB GHR SHANK3
SOX2 PHOX2B NECTIN1 SDHD HLA-B KRT9 KRT1 NTRK1 BDNF KRT6A SCN9A AIP EDN3 TRAF6 EDA GDNF CTC1 PTPN22 TINF2 SLCO2A1 SUCLG1 ALOXE3 ELP1 BCS1L KRT5
COL11A1 LMNB1 AGPAT2 BCL6 BCL2 IKBKG MVK BIRC3 COL6A2 VHL KCTD1 PROKR2 GJB6 MALT1 BSCL2 BLM TGM1 TP63 CLCF1 THPO CUL4B HPGD PRNP RET FUCA1
KIF1B SPTLC2 ABCA12 USB1 FAM111B COL17A1 TAT ST14 KRT14 CRLF1 SDHC SCN11A TRPV3 KRT17 RETREG1 PNPLA1 ALOX12B COL6A3 GJB2 ARX ELOVL4 KRT6B LAMA3 NFKBIA HINT1
HESX1 CAV1 CTNS DSG1 CERS3 JUP LIFR FGFR1 GLA MLX IL12B DST

Link: http://compbio.charite.de/hpoweb/showterm?id=HP:0000971
